# Aplasia of the 4th finger

Organism: Homo sapiens
Source: Human Phenotype Ontology gene annotations

Absent 4th finger.

Genes with this phenotype in their diseases (1):
- TBX3 (T-box transcription factor 3): ulnar-mammary syndrome (OMIM:181450, 1/3)

Identifier: HP:0009281
Synonyms: Absent ring finger
Parent terms: is a Aplasia/Hypoplasia of the 4th finger; is a Finger aplasia
